# Other disorders of synovium, tendon, and bursa

Organism: Homo sapiens
Source: Enrichr library PheWeb 2019
Set type: genes mapped to variants associated with a trait
Resource: http://pheweb.sph.umich.edu/

Genes (38):
- TNKS (tankyrase)
- STAC (SH3 and cysteine rich domain)
- BRINP1 (BMP/retinoic acid inducible neural specific 1)
- ZFHX4 (zinc finger homeobox 4)
- TRHR (thyrotropin releasing hormone receptor)
- CPNE5 (copine 5)
- AKR1C4 (aldo-keto reductase family 1 member C4)
- C2CD4C (C2 calcium dependent domain containing 4C)
- RIPK2 (receptor interacting serine/threonine kinase 2)
- C3orf38 (chromosome 3 open reading frame 38)
- TBC1D7 (TBC1 domain family member 7)
- HSBP1 (heat shock factor binding protein 1)
- AMY1C (amylase alpha 1C)
- TSHZ2 (teashirt zinc finger homeobox 2)
- EPHA7 (EPH receptor A7)
- LINC03040 (long independently transcribed non-coding RNA 3040)
- SMAD6 (SMAD family member 6)
- ANO4 (anoctamin 4)
- PALS1 (protein associated with LIN7 1, MAGUK p55 family member)
- ALDH1B1 (aldehyde dehydrogenase 1 family member B1)
- ITPR2 (inositol 1,4,5-trisphosphate receptor type 2)
- EPDR1 (ependymin related 1)
- GPR141 (G protein-coupled receptor 141)
- SLCO4C1 (solute carrier organic anion transporter family member 4C1)
- GPHN (gephyrin)
- OTOL1 (otolin 1)
- ZNF787 (zinc finger protein 787)
- BANP (BTG3 associated nuclear protein)
- FMN2 (formin 2)
- ELMO1 (engulfment and cell motility 1)
- ZNF425 (zinc finger protein 425)
- FIP1L1 (factor interacting with PAPOLA and CPSF1)
- NME8 (NME/NM23 family member 8)
- DISC1 (DISC1 scaffold protein)
- TADA2A (transcriptional adaptor 2A)
- ZNF786 (zinc finger protein 786)
- MYOM2 (myomesin 2)
- GARIN2 (golgi associated RAB2 interactor family member 2)
